Organism: Homo sapiens
Source: ChEA3 tissue library, all tissues
Content: genes co-expressed with the factor in samples of this tissue

Co-expressed genes (300):
EBAG9P1, FAM149B1, RP11-462D18.2, PROCA1, L3MBTL3, MMP28, AC126544.4, ACVR1C, NKX6-3, TM6SF2, ERO1B, ZSCAN30, WEE1, FAM131C, SOBP, CHGA, PDX1, RETREG1, PLPP3, PIK3C3, FAF1, RP11-304F15.5, PHACTR2, SLC66A1LP, CDC73,
HADH, PCSK1, SLC30A8, RIN2, GCK, GLCCI1, FNIP1, MEIS1, CTD-2195M15.1, INS, RABL3, FNDC3A, CDC42BPA, N4BP2L2, RNF150, TFPI, TAMM41, G6PC2, INSM1, PTEN, MOB1B, HCFC2, SEC22B, SAR1A, HSF5,
FGF12, THUMPD1, RP11-578F21.1, RBL1, SRSF6, ABCC8, RP11-104G3.7, SCGN, CD34, MEIS2, PUM2, ABC7-481722F1.1, AKR1B10P1, TRIM45, ARGLU1, MAP3K15, TRA2A, FAM171B, ANKRD13C-DT, FKBP9, TMEM78, TMEM263, HSD17B8, ETV6, SLCO1C1,
KCNA5, EGFEM1P, USP47, FAT4, KCNK16, TM2D1, TSPYL1, RP11-460G11.2, F2RL2, VWA5B2, PPP2R3C, MYH3, GJD4, CREB5, MRLN, SLC25A34, RPL21P44, SCG5, RP11-646I6.3, MAPK1IP1L, CPE, CACUL1, MTIF3, POLK, CNOT7,
RP11-33B1.1, NPR3, RP11-950K24.2, PCSK2, PTPRM, EGR1, MRPS31P5, COA5, CACNB2, CBR4, CDH22, RPS2P41, ESD, ZDHHC2, TRIM9, RP11-382A20.1, SOX7, ZNF630, STRA6, TMEM47, RO60, RFTN2, COL6A6, TRPC7, RCOR3,
OGN, NRK, CYP51A1, RP4-635E18.9, RNF144A, PFKFB2, RAB33B, CPNE8, GSTM3, CBX5, CASR, QPCT, TMED4, H2BC16P, PPIP5K2, CH507-9B2.9, PON2, RPL7AP71, CSNK1A1, TMED6, CYSLTR2, RBMS2P1, ETNK1, IMMP2L, ABCA5,
NIPSNAP3A, ZBED3, FOXO1, CDH11, TXLNA, MAST3, MAFA, ABCB8, NKX2-2, ZHX1, HMGCS1, FAM76A, WNT4, ZNF577, IFT74, LHFPL6, CRYBA2, TOR1AIP2, SELE, ZNF518B, PPP1CB, PKD2, GLI3, CERKL, PRR32,
IGDCC4, LIX1, DOK5, MARCKS, OR9N1P, RP11-1264N5.1, IBTK, GCNT4, MOB4, ZKSCAN1, C9orf72, MSRB3, FGGY, CHGB, TRIM23, EIF4E, ELMO1, TUSC3, GLT8D2, REEP3, NHSL1, RP3-340H11.2, HTR1F, MYH8, COL3A1,
RAB3B, AC069282.6, DNAJC3, CCNB1IP1, RFX6, CLHC1, COMMD3, RNF180, USF3, TENT5A, DPY19L2, AC090945.1, LUZP6, PHIP, KCNK3, PPP1R12A, CEP126, UBE4B, SEPTIN11, PFN1P3, RGPD5, RAB21, SLC35G2, PRDM5, MYO3A,
LCORL, SRGAP2B, DNAJC16, SRGAP2C, EYS, ZNF596, TTC8, DYNAP, FAM114A1, CCNT2, PCMTD1, RP11-5P22.1, APOBEC2, SPAG16, GPR142, PAPSS2, MSMO1, NEUROD1, TPST1, ITGA9, DPY19L4, PIGP, POU5F2, HHEX, ZBTB20,
SSR1, CRIPT, SPATA1, DDAH1, SLC16A12, AMN1, MAGI2, NSMAF, ANGPTL1, GDF5-AS1, CPXM1, WSB1, STRN3, POGLUT1, DTWD1, AC069063.2, PTPRN, TMEM17, METTL3, CNTN4, FXYD2, S100A5, SH3BGRL, ATP1B4, ARB2A,
RRAGD, MIDEAS, TRIM5, ELP4, SGCB, NKTR, EEF1AKMT3, STARD9, SUCLG1, SAMD5, VSTM4, EIF1B, RNF217, SLC16A9, DRC8, JAM3, CPQ, MARCHF6, ZNF12, TMEM33, TMEM60, ERLN, SEMA5A, TIAL1, INO80D

Transcription factor: PLAGL1 (PLAG1 like zinc finger 1)
